# ZNF513 (zinc finger protein 513)

Organism: Homo sapiens
Source: ChEA3 tissue library, hematopoietic
Content: genes co-expressed with the factor in samples of this tissue

Co-expressed genes (300):
OR5M1, OR6L1P, HNRNPFP1, RP11-23J18.1, EIF2B1, SURF1, PPP4C, RPL9P33, RPL35AP4, NECTIN2, CTD-2345M20.2, EEPD1, IGKJ5, IGKJ4, WI2-89927D4.1, DEDD2, DYM, RPL35AP, CH17-13I23.1, OR5B15P, CH17-262O2.2, SLC2A4RG, PARVG, RP11-416L21.2, RPL39L,
POLD2P1, SLC50A1, IRF8, USP16, RPS26P35, RDH13, RP11-405F3.2, MMADHC, AC016734.2, DYNLT1, TRDJ3, PPP6R2, OXNAD1, ARMH1, TRIM49D2, AC008810.1, AL135745.1, RP11-615J4.4, ZDHHC21, CLN8, RP11-170L3.4, CLNK, RP11-397A15.4, VDAC1P1, ALOX12B,
RP11-206L10.8, SETD7, LRRFIP1P1, RP11-611L7.2, CFAP410, RP11-245G13.1, USP11, DLGAP4, IGLC5, CNIH2, VDAC1P5, RPL6P29, REXO1, AC010900.2, ATP10A, RP11-397E7.1, CDKN1B, COMMD9, RP4-663N10.2, OR52B2, ZC3H14, MBD2, FRAT1, KLF16, RP11-456P18.2,
AC000078.5, CPZ, RP11-525E9.1, SART1, PLA2G6, PPP2R1A, RP11-756P10.3, CRK, UBALD1, GNA12, SLC25A34, SLC38A12, SPATA20, RP11-156G14.6, RHPN1, SETD1B, HNRNPA1P74, RPL7AP38, TMEM139, CSK, WDSUB1, HOXB6, ARHGAP45, POR, RP11-434J24.2,
LRCH4, ARL8A, FBRS, GRK2, SPRTN, SMPD3, RPSAP57, PNPLA2, RP11-278C7.2, MAFK, PANX2, ANAPC2, PTPRA, CPSF7, PLEKHM2, ZNF865, SIVA1, MYO1G, VCP, STT3B, ATXN7L3, RSBN1, PRR12, AF111168.1, KLF13,
LENG8, TMEM259, HNRNPL, MAPKAPK2, GDI1, DBI, SUN2, INPPL1, KRT10, CLCN7, SRPRA, RGP1, CPNE1, HRNR, GYS1, LEMD2, ZNF29P, CBX4, ARHGEF1, DHX40P1, CIC, CAPG, LMF2, MAPK8IP3, HOXA10,
SLC23A1, TERF1P5, RAP1GAP2, ARHGAP4, SPI1, AXIN1, CSNK1G2, TBC1D10B, KRTAP2-1, U2AF2, ILF3, DCAF15, PCBP1, KRTAP12-4, ZNF672, CHPF2, USP19, AL590763.16, GNAQ, ACADVL, LASP1, TBC1D9B, PPP1R9B, FMNL1, KLK15,
SMAD3, TSC22D4, RP11-598D12.2, OSBPL9P5, CLASRP, RP6-166C19.22, HMGB3P22, RP11-12A2.1, UBALD2, CST9LP1, DNAAF2, USF2, RP11-958N24.1, MYH9, AC135999.2, OR10G5P, EFHD2, FURIN, PPP1R12C, RP1-125I3.4, REL, GRINA, CFL2, TPMTP3, C1orf174,
MXD1, PLXNB2, MTCH1, RP4-631H13.6, SRRM2, AC254944.1, RAB11B, PKD1P1, HAUS6P2, RNF166, ZYX, WAS, P3H3, GRK6, AHSA1, CAPN10, ARHGEF2, BRD2, RAB5C, HDAC10, CAPN15, SBNO2, PBX2, CFL1, AKT1,
EHBP1L1, FLNA, NDOR1, MBD6, HARS1, ARF6, ABHD17A, CICP14, CTD-2033D24.2, NEURL4, GMIP, MAPK3, PNO1, ZNF316, CTC-459F4.6, SAAL1, SBF1, TLE5, CORO7, TUBGCP2, NBEAL2, RPL23AP73, MIDN, RASGRP2, ARHGAP30,
RPL35AP21, PARP10, EIF1AXP1, RP11-574K11.31, RTL4, MAP2K1, OGFR, TBCCD1, EIF4H, RERGL, LTB4R2, SH3BP1, MAP3K11, CYBA, SFT2D2, RALY, H1-10, TTYH3, NUMA1, RP11-1212A22.1, PGAP6, CHMP4B, NCAPGP1, MARK2, ELF4,
DGKZ, ZBTB7B, JUNB, RP11-341B24.3, HNRNPUL1, PITPNM1, WDR91, TCIRG1, TELO2, MEF2D, KIFC2, RIN3, PFKL, SLC75A1, SF3A2, AC093162.5, AC105402.2, DNM2, SF1, PREX1, RAB35, PLEKHO1, CAMTA2, TIMM10, NPEPL1
